# T helper(Th) cell, Bone marrow

Organism: Mus musculus
Source: CellMarker 2.0
Tissue: Bone marrow
Condition: normal

Marker genes (5):
- Cxcr6 (C-X-C motif chemokine receptor 6): experiment (PMID 33201171)
- Gzmb (granzyme B): experiment (PMID 33201171)
- Id2 (inhibitor of DNA binding 2): experiment (PMID 33201171)
- Ifng (interferon gamma): experiment (PMID 33201171)
- Tbx21 (T-box 21): experiment (PMID 33201171)

Papers: Single-cell lineage mapping of a diverse virus-specific naive CD35 T cell repertoire. The Journal of experimental medicine 2020 (PMID 33201171)
